Organism: Homo sapiens
Source: Probes & Drugs

Targets (7):
- KMT2A (lysine methyltransferase 2A): biochemical pActivity 4.6
- MAPT (microtubule associated protein tau): biochemical pActivity 4.75
- MEN1 (menin 1): biochemical pActivity 4.6
- NFKB1 (nuclear factor kappa B subunit 1): biochemical pActivity 4.66
- NFKB2 (nuclear factor kappa B subunit 2): biochemical pActivity 4.66
- RAB9A (RAB9A, member RAS oncogene family): biochemical pActivity 6.55
- RELA (RELA proto-oncogene, NF-kB subunit): biochemical pActivity 4.66

Compound: HDAC1-IN-7
